metanephric S-shaped body morphogenesis
Sus scrofa, Gene Ontology annotations

The process in which the metanephric S-shaped body is generated and organized. The metanephric S-shaped body is the successor of the metanephric comma-shaped body that contributes to the morphogenesis of a nephron in the metanephros.

Identifier: GO:0072284
Parent terms: is a S-shaped body morphogenesis; part of metanephric nephron morphogenesis
Aspect: biological process
Evidence codes: IEA electronic annotation; ISS sequence or structural similarity

Genes annotated directly (2):
- WT1 (WT1 transcription factor): involved in, IEA; ISS
- LHX1 (LIM homeobox 1): involved in, IEA
